# pancreatic PP cell fate commitment (GO:0003329)

Organism: Rattus norvegicus
Source: miEAA, GO Annotations indirect mature

microRNAs (6):
rno-miR-124-3p, rno-miR-30a-5p, rno-miR-383-5p, rno-miR-190a-5p, rno-miR-30c-5p, rno-miR-338-3p
